# GO0016922 ligand dependent nuclear receptor binding

Organism: Mus musculus
Source: miEAA, miRWalk GO mature

microRNAs (10):
- mmu-miR-124-3p
- mmu-miR-146a-5p
- mmu-miR-181a-5p
- mmu-miR-297a-5p
- mmu-miR-30e-5p
- mmu-miR-340-5p
- mmu-miR-362-5p
- mmu-miR-696
- mmu-miR-7b-5p
- mmu-miR-9-5p
